# nucleotide metabolic process

Organism: Macaca mulatta
Source: Gene Ontology annotations
Aspect: biological process
Evidence codes: IEA electronic annotation

The chemical reactions and pathways involving a nucleotide, a nucleoside that is esterified with (ortho)phosphate or an oligophosphate at any hydroxyl group on the glycose moiety; may be mono-, di- or triphosphate; this definition includes cyclic nucleotides (nucleoside cyclic phosphates).

Genes annotated directly: involved in, IEA (6):
- GMPR (guanosine monophosphate reductase)
- NME6 (NME/NM23 nucleoside diphosphate kinase 6)
- GMPR2 (guanosine monophosphate reductase 2)
- NT5C1B (5'-nucleotidase, cytosolic IB)
- ACP3 (acid phosphatase 3)
- NT5C1A (5'-nucleotidase, cytosolic IA)

Further genes annotated to more specific terms (297):
RAB23, CNP, RPIA, TPST2, HK1, NT5M, ATP8, ATP5PB, TALDO1, PDE9A, PDE4A, DHODH, APRT, ATP5MG, TPST1, PFKM, KMO, UCK2, SLC25A12, ATP1B1, HK2, HKDC1, ENO1, ABCC6, CTPS2,
F7ALL9, GUCY1A2, HSPA8, PARP1, NADK, A0A5F7ZFW5, PARP14, NPR2, A0A5F7ZE21, GMPS, ENO2, ATP5F1B, HPRT1, ATP6V1B1, LOC699117, ENTPD4, NME9, G6PD, GOT2, UCP2, HAAO, NAMPT, PARP6, ALDOA, ATP5ME,
PFAS, AK2, GDA, PGD, NME4, FMO2, PAICS, NUDT18, HP, LOC695959, PRPS1L1, NME3, NAXE, AK1, ENTPD7, F7GMK9, A0A5F7ZJD3, A0A5F7ZRZ3, LOC719662, LOC704249, CDADC1, NT5C2, STOML2, H6PD, PC,
ADCY9, ENO3, GAPDH, TYMS, PDE4C, ITPA, IDNK, PPAT, ADCY2, FHIT, AK3, SLC25A18, MPP1, LOC694593, PKM, GUK1, NMNAT2, F7E5P0, MTHFD1, DUT, EPHA2, ADK, SULT1C4, RRM2B, NT5DC4,
PDE8A, NOCT, LOC714548, NME5, GIMAP7, COX11, NMNAT1, ATP5F1A, CTNS, PFKFB2, KYNU, F6ZYK2, CTPS1, ADCY8, OPA1, KARS1, NT5C, GCK, ATP5F1E, PKLR, NME1, ENTPD5, IMPDH2, UPP2, ADCY1,
RHOQ, ADCY7, CASK, SULT1B1, ATP5MC1, NMRK2, QPRT, SLC25A11, NPPA, CMPK1, IDH2, NT5E, UPP1, ADCY5, ATP5MC3, CDA, PGK2, DCTD, ATP5PF, NPR1, SAMHD1, TKT, SHMT1, ATP5MC2, ADPGK,
UCK1, AGGF1, GUCY1B1, PAPSS1, HK3, NUDT3, ENPP3, NADSYN1, ADCY6, LOC706691, ATP5F1D, GPD1L, SLC4A7, DCTPP1, OAS1, DNPH1, AMPD2, MDH2, MYH6, NUDT15, NADK2, TK2, PDE2A, SULT1E1, NMNAT3,
F7H566, DGUOK, CAD, NUDT2, ATP6V1B2, GPI, MFN1, NPPC, PDE2A3, DTYMK, UPB1, ATP6, RFK, ATP5F1C, LOC696959, BPGM, AK4, ADSL, ADSS1, SULT1C3, NUDT4, FLAD1, GART, NPPB, DPYD,
XDH, VCP, NUDT10, PRPS2, OLA1, RRM2, CMPK2, MIMS2, ADCY3, LOC698764, LRRK2, UCKL1, ARAP1, GOT1, DCK, A0A1D5QMD2, PGLS, ALDH1L2, DONSON, LOC707476, PGAM1, NME2, RRM1, MYH3, PFKP,
SLC25A13, SHPK, GNAI3, PAPSS2, PRPSAP1, ENPP1, PDE4D, GUCY1A1, TPI1, MDH1, SLC25A22, DPYS, pgi, GAPDHS, MDH1B, PRPSAP2, PNP, AK9, ALDH1L1, GUCY2F, RBKS, PDE8B, GARS1, NUDT12, PDE4B,
LOC710798, IDH1, AK5, IMPDH1, NNMT, A0A5F7ZTZ8, DECR2, TGFB1, PGK1, TK1, F7GWL3, PGAM2, NME7, A0A5F8A4Z4, AMPD1, GUCY2C, RPE, ATIC, A0A5F8AJS7, GPD2, NAPRT, ADSS2, NUDT5, PFKL, SULT2A1,
ADCY10, A0A1D5R147, PRPS1, ME1, PARG, ASPDH, ADA, AFMID, ALDOB, ATP6V1A, ADCY4, PRTFDC1, UMPS, GUCY2D, ATP5PD, ENO4, HINT1, ALDOC, AMPD3, SARM1, SULT2B1, NNT

Identifier: GO:0009117
Synonyms: nucleotide metabolism
Parent terms: is a nucleoside phosphate metabolic process
Child terms with annotated genes: purine nucleotide metabolic process (256); pyrimidine nucleotide metabolic process (47); nucleotide biosynthetic process (150); nucleotide catabolic process (89); cyclic nucleotide metabolic process (36); ribonucleotide metabolic process (209); 2'-deoxyribonucleotide metabolic process (35); diadenosine polyphosphate metabolic process (7); nicotinamide nucleotide metabolic process (93); flavin adenine dinucleotide metabolic process (2)
